# (R)-3-amino-2-methylpropionate:pyruvate transaminase activity

Organism: Macaca mulatta
Source: Gene Ontology annotations
Aspect: molecular function
Evidence codes: IEA electronic annotation

Catalysis of the reaction: (R)-3-amino-2-methylpropanoate + pyruvate = 2-methyl-3-oxopropanoate + L-alanine.

Genes annotated directly (1):
- AGXT2 (alanine--glyoxylate aminotransferase 2): enables, IEA

Identifier: GO:0047305
Synonyms: (R)-3-amino-2-methylpropanoate aminotransferase activity; (R)-3-amino-2-methylpropanoate transaminase activity; (R)-3-amino-2-methylpropionate transaminase activity; (R)-3-amino-2-methylpropionate-pyruvate aminotransferase activity; (R)-3-amino-2-methylpropionate-pyruvate transaminase activity
Parent terms: is a transaminase activity
